Wnt Signaling WP235
Caenorhabditis elegans, WormEnrichr library WikiPathways 2018

Set type: genes taking part in a curated pathway

Genes (18):
- apr-1 (Adenomatous polyposis coli protein;Adenomatous polyposis coli protein-related protein 1)
- bar-1 (Beta-catenin/armadillo-related protein 1)
- egl-20 (Protein Wnt)
- end-1 (GATA-type domain-containing protein)
- gsk-3 (Glycogen synthase kinase-3)
- lin-17 (Frizzled-4)
- lit-1 (Serine/threonine kinase NLK)
- mab-5 (Homeobox protein mab-5)
- mig-14 (Protein wntless homolog)
- mig-5 (Segment polarity protein dishevelled homolog mig-5)
- mom-1 (Protein-serine O-palmitoleoyltransferase porcupine)
- mom-2 (Protein mom-2)
- mom-4 (Mitogen-activated protein kinase kinase kinase mom-4)
- mom-5 (Protein mom-5)
- pop-1 (Protein pop-1)
- pry-1 (Axin-like protein pry-1)
- unc-37 (Transcription factor unc-37)
- wrm-1 (Armadillo repeat-containing protein wrm-1)
